PD230181
Homo sapiens, Probes & Drugs

Targets (8):
- CYP1A2 (cytochrome P450 family 1 subfamily A member 2): biochemical pActivity 5.4
- CYP2C19 (cytochrome P450 family 2 subfamily C member 19): biochemical pActivity 5.6
- CYP2C9 (cytochrome P450 family 2 subfamily C member 9): biochemical pActivity 5.9
- CYP3A4 (cytochrome P450 family 3 subfamily A member 4): biochemical pActivity 4.9
- HTT (huntingtin): biochemical pActivity 4.7
- LMNA (lamin A/C): biochemical pActivity 5.0
- MAPT (microtubule associated protein tau): biochemical pActivity 4.55
- NPSR1 (neuropeptide S receptor 1): biochemical pActivity 4.9
